Organism: Escherichia coli K-12 MG1655
Source: iModulonDB, dataset precise1k
Method: independent component analysis of an RNA expression compendium
Expression variance explained: 0.32%

Member genes:
- tdk (b1238): thymidine/deoxyuridine kinase [Nucleotide transport and metabolism]
- adhE (b1241): aldehyde-alcohol dehydrogenase [Energy production and conversion]
- ychE (b1242): putative inner membrane protein [Intracellular trafficking, secretion, and vesicular transport]
- oppA (b1243): oligopeptide ABC transporter periplasmic binding protein [Amino acid transport and metabolism]
- oppB (b1244): murein tripeptide ABC transporter/oligopeptide ABC transporter inner membrane subunit OppB [Amino acid transport and metabolism]
- oppC (b1245): murein tripeptide ABC transporter/oligopeptide ABC transporter inner membrane subunit OppC [Amino acid transport and metabolism]
- oppD (b1246): murein tripeptide ABC transporter/oligopeptide ABC transporter ATP binding subunit OppD [Inorganic ion transport and metabolism]
- oppF (b1247): murein tripeptide ABC transporter/oligopeptide ABC transporter ATP binding subunit OppF [Inorganic ion transport and metabolism]
- insZ (b4573): putative transposase InsZ [Replication, recombination and repair]

iModulon: ROS TALE Del-2 iModulon
Function: Unknown
Category: Uncharacterized
